CECR5
Homo sapiens, Harmonizome dataset Pathway Commons Protein-Protein Interactions

cat eye syndrome chromosome region, candidate 5.  (NCBI Entrez Gene Database, 27440)

Link: http://www.ncbi.nlm.nih.gov/gene/27440
Set type: interacting protein
Association: protein-protein associations from low-throughput or high-throughput protein-protein interaction data
Measurement: association by data aggregation

Genes (444):
AARS1, AARS2, AASS, ABAT, ABCB7, ABCF1, ACAA1, ACAD9, ACADVL, ACLY, ACO2, ACOT9, ACTB, ACTC1, ACTN1, ACTN4, AFG3L2, AGK, AHNAK, AIFM1, ALDH18A1, ALDH1B1, ALDH1L2, ALDH2, ALDOA,
ALDOC, ANP32A, ANP32B, ANXA2, AP2M1, AP3D1, APEX1, ARF1, ARHGAP1, ARPC4, ASNS, ATAD3A, ATAD3B, ATIC, ATP2A2, ATP5F1A, ATP5F1B, ATP5F1C, ATP5MG, ATP5PB, ATP5PD, BZW1, C1QBP, CAD, CAND1,
CCT7, CDC73, CDK2, CDK5, CFL1, CHCHD1, CLIC1, CLPX, CLTC, CLTCL1, CNDP2, COPA, COPG1, COQ8A, COX4I1, CPT2, CS, CSE1L, CTSD, CTTN, CUL3, DAGLB, DAP3, DBT, DCPH1,
DDX28, DDX3X, DHX29, DHX30, DHX9, DLD, DNAJA3, DNM1L, DSP, DTD1, DYNC1H1, ECH1, ECI1, ECPAS, EEF1A1, EEF1A2, EEF1G, EEF2, EIF4A1, EIF4G3, ENO1, ERAL1, ERLIN2, ESYT1, ETFA,
EZR, FARS2, FASN, FASTKD1, FASTKD2, FERMT2, FIS1, FKBP1A, FLAD1, FLNA, FLNB, G6PD, GADD45GIP1, GANAB, GAPDH, GARS1, GLDC, GLUD1, GOT1, GPI, GRPEL1, GRSF1, GSN, GTF3C4, GTPBP10,
HADHA, HADHB, HARS2, HEBP2, HK1, HNRNPA2B1, HNRNPDL, HNRNPK, HSD17B10, HSP90AA1, HSP90AB1, HSP90B1, HSPA1B, HSPA5, HSPA8, HSPA9, HSPB1, HSPD1, HSPE1, HSPH1, HUWE1, HYOU1, IDH1, IDH2, IGF2BP2,
IMMT, INPP4B, IPO7, IQGAP1, ISCA1, JUP, KARS1, KPNB1, KRT10, KRT18, KRT19, KRT77, KRT8, KYNU, LDHA, LETM1, LONP1, LRPPRC, MALSU1, MARK2, MCAT, MCCC2, MCM5, MCU, MDH2,
ME2, MED14, METTL17, MMAB, MMUT, MOGS, MOV10, MRM1, MRM3, MRPL1, MRPL10, MRPL11, MRPL12, MRPL13, MRPL14, MRPL15, MRPL16, MRPL17, MRPL18, MRPL19, MRPL2, MRPL20, MRPL21, MRPL22, MRPL24,
MRPL27, MRPL28, MRPL3, MRPL32, MRPL37, MRPL39, MRPL4, MRPL40, MRPL41, MRPL43, MRPL44, MRPL46, MRPL47, MRPL48, MRPL49, MRPL50, MRPL51, MRPL54, MRPL55, MRPL58, MRPL9, MRPS10, MRPS11, MRPS14, MRPS15,
MRPS16, MRPS17, MRPS18A, MRPS18B, MRPS2, MRPS21, MRPS22, MRPS23, MRPS24, MRPS25, MRPS26, MRPS27, MRPS28, MRPS30, MRPS31, MRPS34, MRPS35, MRPS5, MRPS6, MRPS7, MRPS9, MRRF, MTG1, MTHFD1, MTIF2,
MTPAP, MTRES1, MYH10, MYH9, NACA, NDUFA13, NDUFA9, NDUFAF3, NDUFS1, NDUFS2, NDUFS3, NDUFS8, NDUFV1, NEDD8, NGRN, NHERF1, NIF3L1, NIPSNAP1, NME1, NME2, NME4, NOA1, NPEPPS, NPM1, NSDHL,
NSUN4, NUMA1, OAT, OPA1, OTUB1, OXA1L, OXSR1, P4HB, PABPC1, PARS2, PCBP1, PCCB, PCK2, PDIA3, PDIA4, PDK3, PFKL, PFKP, PFN1, PGAM5, PGK1, PGM2, PHB1, PHB2, PHGDH,
PKLR, PKM, PLCB3, PMPCA, PMPCB, PNPT1, POLDIP2, POLRMT, PPP2R2D, PRDX1, PRDX2, PRDX3, PRDX4, PRDX5, PRDX6, PRKAR2A, PRKDC, PRORP, PRPF8, PRXL2A, PSMA5, PSMA7, PSMB2, PSMC1, PSMC6,
PSMD2, PSMD6, PTCD1, PTCD3, PUS1, PUSL1, PYCR2, PYGB, RAB10, RAB1A, RAB7A, RACK1, RAN, RAP2C, RARS2, RBFA, RCC1L, RPL18, RPL31, RPLP0, RPS10, RPS11, RPS14, RPS16, RPS19,
RPS2, RPS24, RPS25, RPS7, RPUSD3, RPUSD4, RTCB, RUVBL1, SARS1, SARS2, SDHA, SEC22B, SEC23A, SF3B1, SFXN1, SHBG, SHMT2, SIN3A, SLC25A1, SLC25A10, SLC25A11, SLC25A12, SLC25A13, SLC25A18, SLC25A3,
SLC25A4, SLC25A5, SLC25A6, SLC3A2, SLIRP, SPTAN1, SSBP1, STOML2, SUCLA2, SUPV3L1, SYNCRIP, SYNE1, TAGLN2, TARS2, TEFM, TFAM, TFB1M, THNSL1, TIMM21, TIMM44, TKT, TMED10, TMLHE, TMX1, TNPO2,
TOP1, TPI1, TPM1, TRAP1, TRIM25, TRIM28, TRMT10C, TRUB2, TUBA1A, TUBA1B, TUBA1C, TUBA3C, TUBB, TUBB1, TUBB2A, TUBB3, TUBB4B, TUFM, TWNK, TXN, UBC, UBE2L3, UGDH, UQCRC1, UQCRC2,
UQCRFS1, VARS2, VCL, VCP, VDAC1, VDAC3, VPS45, WDR1, XPO5, XRCC5, XRCC6, YARS2, YBX1, YBX3, YME1L1, YWHAB, YWHAE, YWHAZ, ZNFX1
